# ZBTB20 (zinc finger and BTB domain containing 20)

Organism: Homo sapiens
Source: ChEA3 tissue library, innate immunity
Content: genes co-expressed with the factor in samples of this tissue

Co-expressed genes (300):
FBN3, TMEM179, TTBK1, FLRT1, RBAK, LINC02210, PABPC4L, RNF180, PLCE1, CWF19L2, CNTN5, FAM110C, ZNF214, SLC26A7, FUT9, ARPP21, TLL1, SLC17A8, DGCR5, CACNA2D2, TTC9B, CEP44, ETNK2, PCDHB16, ZNF286A,
RIC3, GLRA2, LETM1P2, MAP3K9, GARRE1, USP54, AMER2, CCDC160, EPB41L5, SCAPER, RTP1, PCSK2, DNAH6, WWC3, DLGAP1, RP4-800G7.2, ZNF250, ANKRD18CP, SV2C, TPTE, MTATP6P27, RP11-404K5.2, TCP11, CILP, DSG4,
GPR137C, BEND4, FREM3, FOXD4L4, CFAP47, TMPRSS11GP, RPS3AP34, CTD-2026G22.1, RP11-766F14.2, OR7E111P, GRAMD4P7, CH17-13I23.1, CDH8, SLC9B1P4, ZNF345, PDS5B, SPATA31D4, LDHAL6EP, RBMY2BP, SPATA31D1, AC105342.1, RP11-536C10.20, NHP2P1, RP11-440D17.6, RP11-216M21.4,
RP11-54I5.1, ISCA1P2, MTCO1P17, AC016561.1, RSL24D1P11, GRXCR1, OR2K2, ELOBP4, RBMY2AP, RBMY2CP, RBMY2DP, AC006366.3, ARHGDIG, RP11-1079K10.1, KRTAP9-1, CTB-25J19.1, GARNL3, MAS1LP1, RP6-22P16.1, SRP72P2, SAR1AP3, CH507-210P18.3, DPRX, RP1-151B14.9, CDC7,
RP11-266L9.6, PGAM2, STARD9, KRT35, COPS5P1, RPL12P42, AP004289.1, DEFB122, RBMY2FP, RPL7P56, RP11-390P2.2, CFL1P6, SMCO1, CNTNAP3P5, FRG2KP, CTC-448F2.6, SIGLECL1, SCML2P2, CHCHD2P9, ATP12A, DCDC2B, RP11-467J12.2, SLC5A11, ZNF501, PAX6,
RP11-403I13.4, RP11-697E2.7, TMPRSS15, TRAF5, PGAM1P7, R3HDML, DNAH7, KRTAP5-11, NBPF7P, GOLGA8VP, RP11-23J9.6, ANGPTL3, ALG1L6P, RP11-294C11.2, DNAJA1P5, SPATA31D3, CATSPERT, CTXND1, EFCAB7, SDCBPP1, TLK2P1, CHRM3, TCF3P1, RNF17, RP11-1109M24.13,
FAM161A, ZNF470, CNTNAP3B, NOC2LP2, ZNF385D, RP11-350E12.5, AMY2A, C3orf70, RUNDC1, ZNF451, CCDC180, RPSAP14, PACRG, PPIL6, PPP1R26P1, CEP57, KLHL1, HTR1D, BFSP2, GTPBP3, B4GALNT1, HNRNPA3P11, HCG9P5, PCDHB13, UNC79,
ARMCX4, SEPTIN7P1, WDR17, DNAJC19P5, MARK1, RP1-261D10.1, RP11-532L16.1, SH3YL1, HSPB9, HIGD1B, UPP2, CALCB, PTPRQ, DDHD1, TMEM98, LMBR1, TMEM169, SYTL2, PLCXD3, GABRG3, GRK7, ZNF572, TYR, TLCD5, PAWR,
RP11-526D8.7, WDR27, DNAJC18, TCP11L2, XKR4, GOLGA6L7, NOC2LP1, CCP110, PTGR2, ATP8A1, KAT14, NDUFB5P1, RPS4XP5, SOWAHA, LY6G6E, ZNF826P, RP11-12J10.3, RIMS1, DRC3, SULT1C4, LRRC71, FER, FANK1, RFTN2, ZNF529,
PCDHA4, ZNF559-ZNF177, FAM30B, TMPRSS2, SETP11, BEND6, CSPG4P12, BACH2, EHD3, CRB1, RP11-163E9.2, TMEM231, PARD3B, XXCOS-LUCA11.5, SCAI, KATNAL1, SPIN1, RP3-454G6.2, RPL7P15, MYO16, GPR173, CAV2, MBD5, IL9RP3, SPAG16,
HDIP1, MIGA1, TAS2R30, RPS26P28, GRAMD1C, POLR2M, SCRN3, SLC29A4, DISP2, HUNK, PCMTD2, SHBG, RGS17, EBF1, QSOX2, MCHR2, AC079807.3, LSAMP, CHST9, MLF1, SSX3, CEP97, CELF5, OTOGL, LRRD1,
NT5M, KLHL7, FSD1, PCYT1B, MAGI2, FRG2C, SANBR, C17orf75, LARGE1, ZNF292, TAF9B, ZNF827, CTD-3105H18.18, CPSF6, ALG11, CEP68, C12orf76, FAM227A, IFT81, QRSL1, SVOP, IFT38, JRKL, ZNF395, GJC1
